# neural retina development (GO:0003407)

Organism: Homo sapiens
Source: miEAA, GO Annotations indirect mature

microRNAs (79):
hsa-let-7b-5p hsa-let-7f-5p hsa-miR-106b-5p hsa-miR-137-3p hsa-miR-139-5p hsa-miR-141-3p hsa-miR-142-5p hsa-miR-145-5p hsa-miR-148a-3p hsa-miR-153-5p hsa-miR-155-5p hsa-miR-16-5p hsa-miR-17-5p hsa-miR-182-5p hsa-miR-18a-5p hsa-miR-192-5p hsa-miR-193a-3p hsa-miR-199a-5p hsa-miR-200a-3p hsa-miR-206 hsa-miR-21-5p hsa-miR-218-5p hsa-miR-222-3p hsa-miR-23a-5p hsa-miR-23b-5p
hsa-miR-24-3p hsa-miR-25-3p hsa-miR-29b-3p hsa-miR-3145-3p hsa-miR-3148 hsa-miR-3149 hsa-miR-32-5p hsa-miR-335-5p hsa-miR-342-5p hsa-miR-34a-5p hsa-miR-3661 hsa-miR-3662 hsa-miR-3679-3p hsa-miR-3690 hsa-miR-375-3p hsa-miR-378a-3p hsa-miR-378b hsa-miR-378c hsa-miR-378d hsa-miR-378e hsa-miR-378f hsa-miR-378h hsa-miR-378i hsa-miR-422a hsa-miR-4446-5p
hsa-miR-4668-5p hsa-miR-4777-5p hsa-miR-5009-5p hsa-miR-510-3p hsa-miR-518d-5p hsa-miR-518e-5p hsa-miR-518f-5p hsa-miR-519a-5p hsa-miR-519b-5p hsa-miR-519c-5p hsa-miR-520c-5p hsa-miR-520g-5p hsa-miR-522-5p hsa-miR-523-5p hsa-miR-526a-5p hsa-miR-548az-5p hsa-miR-548e-5p hsa-miR-548t-5p hsa-miR-615-3p hsa-miR-619-3p hsa-miR-630 hsa-miR-631 hsa-miR-665 hsa-miR-6783-5p hsa-miR-6826-3p
hsa-miR-6832-3p hsa-miR-6873-5p hsa-miR-8058 hsa-miR-98-5p
